mature conventional dendritic cell differentiation
Homo sapiens, Harmonizome dataset GO Biological Process Annotations 2023

The process in which antigen-activated dendritic cells acquire the specialized features of a mature conventional dendritic cell. Mature conventional dendritic cells upregulate the surface expression of MHC molecules, chemokine receptors and adhesion molecules, and increase the number of dendrites (cytoplasmic protrusions) in preparation for migration to lymphoid organs where they present antigen to T cells. (Gene Ontology, GO_0097029)

Link: http://amigo.geneontology.org/amigo/term/GO_0097029
Set type: biological process
Association: gene-biological process associations from curated gene annotations
Measurement: association by literature curation

Genes (5):
- CCL19 (C-C motif chemokine ligand 19)
- CCR7 (C-C motif chemokine receptor 7)
- F2RL1 (F2R like trypsin receptor 1)
- LGALS9 (galectin 9)
- PRTN3 (proteinase 3)
